FOXI3 (forkhead box I3)
Homo sapiens, ChEA3 tissue library, ovary

Content: genes co-expressed with the factor in samples of this tissue

Co-expressed genes (300):
MTND2P12 GAB3 NPIPA8 MAST1 CRYGN SNX18P3 ZNF326 TUBGCP5 MTCO3P22 KCNQ5 DPH3P2 RPS27AP2 NOL12 DOCK11P1 NANOGNBP3 AC004893.10 KAT2A GLRA3 RPS20P24 RP4-575N6.2 RPS8P3 ZNF807P OR52X1P CTD-3035D6.1 DDX31
ATXN1 GS1-44D20.1 SLC35G4 RP5-827C21.1 PECR DHX9P1 FKBP14 RPL13P4 MYCT1 RP11-506B6.7 CTD-2014B16.2 CHEK1 SEC14L5 RP11-293A21.2 PAIP1P1 FEM1AP4 AC008746.5 ANKRD13C RP11-274J7.3 CTD-2540L5.9 RP11-416N13.1 EEF1A1P15 RP11-388M20.7 ADAM21P1 PABPC1L2B
RP11-211N8.3 EEF1A1P22 PDE4DIPP4 METTL5 SETP4 FTH1P23 NPIPA5 CFAP46 RABL2A FANCE TPST1 RPL23AP36 ACBD4 RP11-578F21.3 TTC29 MTMR14 CALML4 RALGAPA2 KLF17P1 RP11-390M11.1 NPM1P26 HNRNPA1P14 CYP7B1 LRIG2 FBXO15
KRT18P31 P2RX3 POU6F1 DENND2D AC003002.6 GAPDHP46 PGAM4 TBC1D32 MIOX ZNF415P1 PIK3C2B C6orf118 DUOX1 CTD-2521M24.4 TMEM256-PLSCR3 CIRBP KAT8 SERINC4 LAGE3P1 GFRA2 SPDYE9 RALGAPA1P1 MUC6 SUCLG2P2 RP11-176H8.1
DEAF1 GTF3C2 GIN1 EEF1A1P27 DBR1 RPS6P25 PODNL1 RPL5P4 FDPSP7 HSP90AB3P RPL7P41 GS1-124K5.12 FAN1 DOK2 ZNF286A SETD4 TM4SF20 RP11-989E6.13 ZBTB35 RP11-390P2.2 SHC3 HOGA1 GAPDHP40 RP4-730K3.3 MKRN5P
EEF2KMT ATP6V1G2 MTND6P3 FTH1P20 SUZ12P1 CHST5 NDUFB4P11 EEPD1 ARPC5L RNF122 FAM184B ZNF555 KRT2 SH2D1B TRIM71 PTDSS1 SMG9 CCDC40 XRRA1 SDF2 SPDYE11 ZNF577 IFT22 TRIM13 AF011889.5
KIF19 DIAPH1 SART3 CBX7 ERFE RNF8 KHDRBS3 DALRD3 BBS1 PAEP SNX7 AMN1 ZNF780A STEEP1 PLXNA2 MTO1 HRNR ZNF333 ZNF347 JPH2 LINC00674 TTLL5 TTC31 CMKLR1 RECQL5
NBPF3 MED18 RP11-849H4.2 TRNT1 DNAJC22 ZBTB3 ZNF821 DRAXIN DNAJC12 RPF1 GDF9 CD300A SYNJ1 RP11-483G21.3 RABGAP1L SLC25A16 LGMN SPDYE10 AL023806.1 PHF12 NEURL2 TBC1D8 SPECC1 AC096579.13 CLCC1
KLHDC10 CRLF2 GPR108 HOPX LRRC38 MZF1 EEF1A1P29 PRXL2C KREMEN1 SLC52A3 RPS11P6 EEF1A1P3 SIGLEC15 PDE4A VWA5B1 CORO2A HSP90AA5P CLPX RBM11 ANKRD23 MRPL45 RP11-92K2.2 ZSCAN5A JOSD1 RIPK4
DEMA1 SMIM7 ZNF667 AGO2 RP11-510I21.1 HAVCR2 SWAP70 RP11-162G10.1 IGLV3-7 MTCO3P41 TMEM236 MYOZ3 NLRP13 GS1-388B5.6 TMEM186 RP11-317O24.3 RP11-463J7.1 MAP3K6 MAN2B1 AP000567.27 RP11-73B8.3 KRTAP19-10P AP1B1P2 ZNF683 RP11-359P18.5
RP11-524L6.3 LRRC2 RP11-700E23.3 RP11-38O14.6 NFKBIZ IGLV3-15 RPS28P1 PYY3 SNRPGP6 LL22NC03-23C6.15 AC005626.3 RPS27P18 CTD-2616J11.15 RP11-168J5.2 TRMT112P5 AC097463.2 RP11-284L19.1 RP11-598G2.1 RP11-745K9.2 RP11-521D12.4 RP4-655L22.5 RPS29P25 MTCO2P3 CTD-2027G2.1 CTD-2537L20.1
RP13-77O11.12 TMEM213 COX6B1P7 RFPL4AP7 RP11-118M12.1 RP11-822P1.1 IGKV3OR2-5 RP11-89M20.1 RPP40P1 RP11-279O22.1 SS18L2P2 RP11-448N11.3 RP13-359K18.1 RP13-34L8.7 RP11-960H2.1 AC004866.1 RP11-174C7.1 IGLVIV-66-1 RPL7AP13 RP11-726G23.3 RP3-388N15.2 LL22NC03-84E4.8 RP13-324D24.1 LL22NC03-84E4.13 RP11-475F14.1
